Organism: Bos taurus
Source: Gene Ontology annotations
Aspect: biological process
Evidence codes: IEA electronic annotation; ISS sequence or structural similarity

Genes annotated directly (2):
- ZFP36 (ZFP36 ring finger protein): involved in, IEA; ISS
- NICOL1 (NELL2 interacting cell ontogeny regulator 1): involved in, ISS

Genes annotated directly: involved in, IEA (7):
- ADARB2 (adenosine deaminase RNA specific B2 (inactive))
- ANGEL2 (angel homolog 2)
- ELAVL1 (ELAV like RNA binding protein 1)
- ELAVL4 (ELAV like RNA binding protein 4)
- RBM47 (RNA binding motif protein 47)
- TARDBP (TAR DNA binding protein)
- TIRAP (TIR domain containing adaptor protein)

GO term: 3'-UTR-mediated mRNA stabilization
An mRNA stabilization process in which one or more RNA-binding proteins associate with the 3'-untranslated region (UTR) of an mRNA.
Identifier: GO:0070935
Synonyms: 3'-untranslated region-mediated mRNA stabilization
Parent terms: is a mRNA stabilization
